acquired thrombocytopenia
Caenorhabditis elegans, Alliance of Genome Resources disease annotations

Identifier: DOID:11126
Synonyms: secondary thrombocytopenia
Parent terms: is a thrombocytopenia
Evidence codes: IEA electronic annotation

Associated genes (6):
- dpyd-1 (Dihydropyrimidine dehydrogenase): implicated via orthology, IEA based on DPYD (Hsa)
- gst-10 (Glutathione S-transferase P 10;glutathione transferase): implicated via orthology, IEA based on GSTM1 (Hsa)
- gst-23 (Glutathione S-transferase): implicated via orthology, IEA based on GSTM1 (Hsa)
- mrp-1 (ABC-type glutathione-S-conjugate transporter): implicated via orthology, IEA based on ABCC2 (Hsa)
- mrp-2 (ABC-type glutathione-S-conjugate transporter): implicated via orthology, IEA based on ABCC2 (Hsa)
- mrp-7 (Multidrug resistance protein mrp-7): implicated via orthology, IEA based on ABCC2 (Hsa)
